Gene set: ZFP30 human tf ARCHS4 coexpression
Species: Homo sapiens
Database: Enrichr library ARCHS4 TFs Coexp
Set type: genes whose expression correlates most with the named gene across public RNA-seq samples
Resource: http://amp.pharm.mssm.edu/archs4

Genes (299):
AAR2 AC005262.4 AC007163.1 AC012454.4 AC066615.1 AC094019.4 AC097711.1 AC110926.4 AC144530.1 ACTG1P18 ADAMTS3 ADGRD2 AGO3 ALG11 AP006285.1 AP006285.2 AP1S3 AP4S1 ASAP2 ASB3 ATF7IP ATG4A BBX BEX2 BNIP3P28
BTF3P12 C16orf46 C18orf32 C1orf167 C2orf81 C2orf92 C3orf38 C5orf24 CA5A CACNB2 CACUL1 CADM1 CASD1 CBX5 CCDC126 CCDC81 CCDC90B CCNB3P1 CCND2 CDADC1 CDH2 CEP41 CEP63 CHAF1B CHRNB4
CMB9-22P13.1 CNTNAP2 CPEB3 CREB1 CSTL1 CTD-2102P23.1 CTD-3006G17.2 CXXC4 CYB5D2 CYP11B1 CYP4F8 DCAF10 DCTN6 DENND2C DIP2C-AS1 DIXDC1 DNAI3 DNAJC16 DOCK8-AS1 DPYSL2 DSTYK DTD1 EEF1B2P5 EFCAB3 EFR3B
ELP2 EML1 ENAH ENPP7P1 ENPP7P8 ERAP1 ETNK1 EXOC2 FAM117B FAM13C FAM177A1 FAM185BP FAM221A FBXO48 FER FTH1P22 FZD3 GEN1 GFOD2 GIPR GLT8D1 GPR174 GPR4 GSTA4 GVQW1
HCAR1 HSD17B7 HSPA13 IFT22 IFT25 IFT38 IFT81 IMMP2L JKAMP KIAA1958 KIF3A KIRREL3 KNSTRN KRT42P LCTL LGSN LL0XNC01-116E7.1 LLNLF-187D8.1 LONP2 LPIN3 LRIG2 LSM11 LYRM7 MAMDC4 MAP1B
MDS2 MED20 MEGF10 METTL2B METTL8 MFAP3 MIB1 MLLT11 MRE11 MSANTD3-TMEFF1 MTCO1P14 MTCO2P2 MTMR9 MTND1P10 MYCBPAP MYEF2 NAPEPLD NBDY NDUFA5P2 NDUFAF7 NDUFV2P1 NEMF NHSL1 NPAP1P3 NPFFR1
NPM1P37 OLA1P3 OR13E1P ORC4 P2RX5-TAX1BP3 PAIP2B PCBD2 PCDHA10 PCDHGA8 PCNX4 PDCD10 PHAF1 PHF2P2 PIGB PIGS PKD1L2 PMS2 POLK POLR1B POLR3GL PPP1R9A PPP5D1P PRDM15 PRORP PRR19
PRR23C PSMD10 PXYLP1 RAB21 RAB2B RAD21 RBBP4 RBBP4P5 RBM23 RCHY1 RCN2 RP1-217P22.2 RP11-111M22.2 RP11-114M5.3 RP11-14I17.1 RP11-177B4.1 RP11-286N22.8 RP11-2I17.1 RP11-307A17.2 RP11-319C21.1 RP11-321N4.5 RP11-342F17.2 RP11-365D23.4 RP11-382A20.1 RP11-420L9.2
RP11-44F14.1 RP11-515E23.1 RP11-571F15.3 RP11-586D19.1 RP11-597G23.1 RP11-62J1.3 RP11-72H11.1 RP11-820K3.3 RP5-1000K24.2 RP5-874C20.8 RPL3P12 RPS2P45 RSF1 SCFD1 SEPTIN2 SERF1A SKA1 SLAMF1 SLC25A16 SLC25A43 SLC25A44 SLC35D4 SLC36A3 SLC60A2 SLF2
SPATA6L SPC24 SPCS2P3 SPDYE17 SPDYE8 SREK1 SRSF6 STAM2 STMN1 STOML1 SUGT1 SYT15 TAF1L TANK TBC1D24 TIPRL TLL2 TMEM106B TMEM169 TMEM192 TMEM213 TMEM78 TMSB15A TMX2-CTNND1 TRIM46
TRIM73 TSLIG3C TSPAN10 TSPYL2 TTC3 TTC5 TUBA1A UBE2A USP37 USP47 UTY WBP4 XRRA1 YWHAQP5 ZBTB8A ZBTB9 ZC3HC1 ZDHHC15 ZFP82 ZFP92 ZIC5 ZNF124 ZNF268 ZNF292 ZNF30
ZNF382 ZNF383 ZNF506 ZNF518B ZNF568 ZNF583 ZNF587 ZNF587B ZNF621 ZNF626 ZNF644 ZNF665 ZNF671 ZNF7 ZNF713 ZNF714 ZNF716 ZNF793 ZNF8 ZNF808 ZNF813 ZNF814 ZNF833P ZNF99
